microRNA set: PTPRE
Species: Homo sapiens
Database: miEAA, NPInter mature

microRNAs (3):
- hsa-miR-1207-3p
- hsa-miR-140-3p
- hsa-miR-29b-1-5p
